Erythroid terminal differentiation cell, Blood
Mus musculus, CellMarker 2.0

Papers: Putative cell type discovery from single-cell gene expression data. Nature methods 2020 (PMID 32424270)
Tissue: Blood
Condition: normal

Marker genes (8):
- Rhd (Rh blood group, D antigen): experiment (PMID 32424270)
- Hba-a1 (hemoglobin alpha, adult chain 1): experiment (PMID 32424270)
- Slc4a1 (solute carrier family 4 (anion exchanger), member 1): experiment (PMID 32424270)
- Bpgm (2,3-bisphosphoglycerate mutase): experiment (PMID 32424270)
- Alad (aminolevulinate, delta-, dehydratase): experiment (PMID 32424270)
- Hba-a2 (hemoglobin alpha, adult chain 2): experiment (PMID 32424270)
- Hbb-bt (hemoglobin, beta adult t chain): experiment (PMID 32424270)
- Alas2 (aminolevulinic acid synthase 2, erythroid): experiment (PMID 32424270)
